Disease: congenital myopathy
Species: Rattus norvegicus
Database: Rat Genome Database disease ontology annotations
Description: A myopathy that is characterized by hypotonia and weakness, usually present from birth.
Identifier: DOID:0081337
Synonyms: Batten Turner congenital myopathy
Parent terms: is a myopathy
Child terms with annotated genes: congenital myopathy 13 (1); congenital myopathy 25 (1); congenital myopathy 26 (1); congenital myopathy 27 (1); congenital myopathy 28 (1); congenital myopathy 29 (1); Compton-North congenital myopathy (1); congenital myopathy 4A (8); congenital myopathy 6 (2); congenital myopathy 1B (3); congenital myopathy 2B (1); congenital myopathy 2C (1); congenital myopathy 5 (5); congenital myopathy 8 (1); congenital myopathy 9A (1); congenital myopathy 9B (1); congenital myopathy 10B (1); congenital myopathy 14 (1); congenital myopathy 15 (1); congenital myopathy 16 (1); congenital myopathy 17 (1); congenital myopathy 18 (1); congenital myopathy 19 (1); congenital myopathy 20 (1); congenital myopathy 21 (1); congenital myopathy 22A (1); congenital myopathy 22B (2); congenital myopathy 4B (2); congenital myopathy 23 (1); hyaline body myopathy (2); congenital myopathy 10A (1); myotonia congenita (3); nemaline myopathy (18); congenital myopathy 1A (7); congenital structural myopathy (57); Congenital Myopathy 11 (1)
Evidence codes: ISO sequence orthology; ISS sequence or structural similarity

Genes annotated directly (27):
- Stac3 (SH3 and cysteine rich domain 3): ISO from ClinVar PMID:23626854
- Chrna1 (cholinergic receptor nicotinic alpha 1 subunit): ISO from ClinVar PMID:22406191
- Fxr1 (FMR1 autosomal homolog 1): ISO from ClinVar PMID:25741868
- Srpk3 (SRSF protein kinase 3): ISO from ClinVar PMID:25741868
- Kansl1 (KAT8 regulatory NSL complex subunit 1): ISO from ClinVar PMID:24056718
- Ocrl (OCRL, inositol polyphosphate-5-phosphatase): ISO from ClinVar PMID:25741868
- Tnnt3 (troponin T3, fast skeletal type): ISO from ClinVar PMID:25741868
- Cacna1s (calcium voltage-gated channel subunit alpha1 S): ISO from ClinVar PMID:25741868
- Myo15b (myosin XVB): ISO from ClinVar PMID:25741868
- Ube3a (ubiquitin protein ligase E3A): ISO from ClinVar PMID:25212744
- Clcn1 (chloride voltage-gated channel 1): ISO from ClinVar PMID:10051520
- Selenon (selenoprotein N): ISO from ClinVar PMID:25741868
- Tpm3 (tropomyosin 3): ISO from ClinVar PMID:12467750
- Scn4a (sodium voltage-gated channel alpha subunit 4): ISO from ClinVar PMID:25741868
- Inpp5k (inositol polyphosphate-5-phosphatase K): ISO from ClinVar PMID:25741868
- Alg14 (ALG14, UDP-N-acetylglucosaminyltransferase subunit): ISO from ClinVar PMID:16199547
- Trpv4 (transient receptor potential cation channel, subfamily V, member 4): ISO from ClinVar PMID:28492532
- Acta1 (actin, alpha 1, skeletal muscle): ISO from ClinVar PMID:25741868
- Ldb3 (LIM domain binding 3): ISS from MouseDO
- Myh7 (myosin heavy chain 7): ISO from ClinVar PMID:17576681
- Mypn (myopalladin): ISO from ClinVar PMID:16199547
- Ryr1 (ryanodine receptor 1): ISO from ClinVar PMID:10097181; ISO from ClinVar PMID:17033962
- Cbs (cystathionine beta synthase): ISO from ClinVar PMID:10363126
- Jph1 (junctophilin 1): ISO from ClinVar PMID:25741868
- Ttn (titin): ISO from ClinVar PMID:25741868
- Ascc3 (activating signal cointegrator 1 complex subunit 3): ISO from ClinVar PMID:25741868
- Col6a6 (collagen type VI alpha 6 chain): ISO from ClinVar PMID:25741868

Genes annotated directly: ISO from ClinVar (5):
Usp9x Col6a2 Mtrr Col6a3 Alg13

Further genes annotated to more specific terms (83):
Mvk, Mtmr14, Tpm2, Atp13a4, Flna, Map3k20, Myl2, Myf6, Svil, Cryab, Pacsin3, Ccdc78, Dst, Ryr3, Flnc, Ankrd1, Capn3, Dnajb4, Orai1, Syne1, Dnm2, Fars2, Sftpc, Pole, Myod1,
Des, Pax7, Cyp1b1, Mefv, Klhl40, Bin1, Tnnt1, Casr, Tuba4a, Megf10, Bicd2, Tor1aip1, Dysf, Ganab, Lama2, Pyroxd1, Hspb8, Fancg, Flnb, Mybpc1, Chrnd, Chchd10, Myh2, Gyg1, Unc45b,
Cyb5r3, Mtm1, Cfl2, Ascc1, Gtf3c5, Pln, Lmod3, Col4a1, Ndufa9, Klhl41, Tnnc2, Hmgcs1, Kbtbd13, Rif1, Scn11a, Mir208b, Myot, Stim1, Cntn1, Cbl, Hacd1, Neb, Dnmt1, Ky, Myl1,
Fhl1, Klhl31, Speg, Cav3, Actn2, Myo18b, Trip4, Bag3
